# antigen processing and presentation of exogenous antigen

Organism: Macaca mulatta
Source: Gene Ontology annotations
Aspect: biological process
Evidence codes: IEA electronic annotation

The process in which an antigen-presenting cell expresses antigen (peptide or lipid) of exogenous origin on its cell surface in association with an MHC protein complex.

Genes annotated directly (1):
- MR1 (major histocompatibility complex, class I-related): involved in, IEA

Further genes annotated to more specific terms (26):
A0A5F8AH81, A0A5F8AMA2, A0A5F8ASX1, B2M, CD1A, CD1B, CD1C, CD1D, CD1E, CLEC4A, CTSE, CTSS, F7DKI0, IFI30, LGMN, LOC114670534, MAMU-DMA, MAMU-DOA, MAMU-DPA, Mamu-DPA1, MAMU-DRA, MAMU-DRB1, MAMU-E, MAMU-F, MFSD6,
PIKFYVE

Identifier: GO:0019884
Synonyms: antigen presentation, exogenous antigen
Parent terms: is a antigen processing and presentation
Child terms with annotated genes: antigen processing and presentation of exogenous peptide antigen (21); antigen processing and presentation, exogenous lipid antigen via MHC class Ib (5)
